Organism: Homo sapiens
Source: Harmonizome dataset Tabula Sapiens Gene-Cell Associations
Set type: cell type
Association: gene-cell type associations by differential expression of gene across cell types
Measurement: gene expression by RNA-seq

Genes (100):
PRPS2, ENO3, TPM1, NREP, NRL, AGMAT, SLC8A1, CSTB, FBN2, APOC1, SLC25A4, LPCAT1, ACP5, LRRK2, MLLT11, AKR1B1, EMC10, NAV1, PFKP, CSTA, PKP2, CRYL1, C1QB, GCHFR, PPP1R12B,
MARCO, FDX1, CSF3, FCN1, TMOD1, S100A1, TREM1, FN1, MDH1, ECHDC3, SC5D, C5, RCVRN, TNFAIP6, SCGB2A1, NAT14, PDLIM5, SHMT1, C1QA, KBTBD11, FTL, FRMD3, TPM2, TESC, KCNJ15,
DECR2, S100A9, MT1G, SIPA1L2, APOE, CTSS, DUSP4, TRIM24, SUCLG1, SERPINA1, AZGP1, XRCC4, LACTB2, MLF1, QDPR, S100A8, AGFG2, IFI6, TPMT, SVIL, HAMP, BNIP3, ELP5, ADPRHL1, SCD,
CHCHD10, ANXA4, TTC38, SLC11A1, VNN2, PEPD, ATP2A2, PRAM1, CTSD, GNGT1, CTSH, CISD1, NDRG2, MS4A4A, SPINK4, LCN1, ARID3A, MSRA, PDLIM7, ACO1, ALDH1L1, GPX3, EXTL3, GYS1, TAGLN

Gene list: Eye-monocyte
monocyte from eye associated with CL_0000576 (Tabula Sapiens)
